# ribonuclease P RNA binding

Organism: Arabidopsis thaliana
Source: Gene Ontology annotations
Aspect: molecular function
Evidence codes: IBA biological aspect of ancestor; IEA electronic annotation

Binding to RNA subunit of ribonuclease P.

Genes annotated directly (2):
- EMB1687 (ribonuclease P family protein / Rpp14 family protein): enables, IEA
- POP4 (ribonuclease P family protein): enables, IEA; IBA

Identifier: GO:0033204
Synonyms: RNase P RNA binding
Parent terms: is a RNA binding
